# Z3(WBbt:0004575)

Organism: Caenorhabditis elegans
Source: WormEnrichr library Anatomic Associations WormBase 2018
Set type: genes associated with an anatomical structure

Genes (38):
cdc-25.1, ced-7, cgh-1, daf-18, dao-5, gem-4, gld-4, gpa-16, hsp-90, htp-3, ima-2, inx-14, inx-21, inx-22, inx-8, inx-9, klp-18, let-502, lin-26, mcm-4, mdf-1, mel-11, mes-2, mes-3, mes-4,
mes-6, mom-2, nos-1, nos-2, nos-3, pan-1, rec-8, set-2, spn-4, sun-1, vab-1, vbh-1, xnd-1
